# HeadandNeck_Jarvinen06_325genes

Organism: Homo sapiens
Source: GeneSigDB
Tissue: Head and Neck Cancer
Study organism: Human
Platform: Agilent_Human1A
Source paper: PMID 16715129, SuppTable31

Supplementary Table 3. Statistically identified genes  whose expression was increased due to copy number gains in the primary tumors. * For genes without LocusLink ID  Agilent's Probe Name is provided

Genes (303):
MBNL1, ADHFE1, PPM1L, RRS1, THEM6, SPAG1, RPP25, CLPTM1L, DCPS, MRPS22, GPATCH2L, CD274, COL8A2, PHPT1, OTUD3, OPLAH, PRDX6, OPRL1, HOXA4, ANO2, GLS, MYH7, C19orf73, RCSD1, NOP58,
VLDLR, LGALS1, MCCC1, DRAP1, INTS12, SLC6A12, ZNF354B, FAM131A, CD80, ZBTB25, CYCS, ZNF138, DNAJC5, ZFYVE9, CSNK1E, CD247, PLGRKT, WWOX, SLC6A11, MFHAS1, NSMF, PPFIA1, ARHGDIB, MIR9-1HG, POLR3B,
RPAP3, PAX6, UBL3, CTSG, HHLA2, ACP1, GTPBP8, SF3B2, NPL, B3GNT5, PTDSS1, ZNF341, KDM1B, FAM53B, MMEL1, MMP14, CEP76, TRIP13, INS, TBK1, MYL12A, ICA1, CDYL, BIRC2, CYP20A1,
DCUN1D5, LYRM2, APEX1, NDUFB5, HHEX, BMPR2, ATP1B3, CMTR2, WDR12, COPS5, RAB2B, TXLNGY, PSCA, CDK7, CEP70, NAPRT, MRPS18A, POMT1, REPIN1, PFKM, MGAM, STAG1, NIT1, C11orf68, PRELID3A,
TMEM255B, PIP4P1, ACP3, KIR3DL2, FAM193B, ZNF134, MYH14, OSBPL3, RUVBL1, LZTS2, PARP4, TUBGCP6, FAF2, MUS81, EFS, PPP6R2, SDR39U1, ABHD11, RP11-428C6.1, LXN, KB-1995A5.13, AL096870.1, SCAF11, MYCBP2, ICMT,
PRTFDC1, NSD1, NEIL2, HPCAL4, ALS2, GNG8, SDSL, ABCC11, ASB8, ADPRH, KDM5A, TOPBP1, CAV2, GSKIP, NLRP7, SUMO1, PSMG2, PDCD10, SPNS1, IFT122, CPT1B, IGSF9, ADAMTS2, BRF2, MAN2A2,
DDT, FBXL9P, ZIM2, SENP1, FGF9, EOMES, SMAD6, ABHD4, ZNF219, UPP1, CLEC4A, RAB30, AKTIP, KATNAL1, EMC9, PENK, PTGDS, CARD6, RARS1, PDLIM7, RAB6B, CLK4, MAP1LC3A, CYC1, PTGER3,
PCSK6, COCH, GSTT1, MTFR1, GNPAT, HMGA1, DDX31, SMC6, C14orf93, SPIRE1, TM4SF18, CCT5, GMPS, ECT2, ZNF623, KCTD14, GLRX3, ANGEL2, BAMBI, HRC, DPM1, CEP63, ZC3H4, RAB11B, MS4A15,
RFC4, GPR171, DNAJC13, STRN4, ZW10, DUSP16, ESR1, TES, PLCH2, PUF60, POPDC2, NFATC4, C2CD3, ALAS2, TACR1, BRIX1, CACNB2, FKBP14, MAMDC4, AUTS2, GRIN1, XPR1, SLC17A7, KCNMB1, PTPN1,
SORL1, KDELR3, TNFRSF1A, FAM220A, PLXNB2, TYMS, ENTPD2, SLC1A1, B3GALNT1, THYN1, CHRNB2, GALNT17, NCAPH2, CHST3, MAP6D1, RNASEH1, TRIO, DVL3, CDV3, NUP98, ALG3, AK3, FOXO1, EIF3A, ASH2L,
APEX2, IL25, TCN2, SEMA5A, ECE2, GREM1, COQ4, ZGPAT, RGS1, FADD, FGF2, UFC1, CES5A, PFKFB1, ATAD3A, XPNPEP3, FSAF1, HES2, TOX4, MIEF1, HTR2A, NSD2, TGIF1, RMDN2, C8orf76,
TAT, RELA, TUBB6, SLC4A7, SH3RF1, MORN1, TFRC, PTPN2, KCNN3, SIRPB1, LSM1, RCL1, FMO5, HOXA5, SH3YL1, TARS1, BARHL1, KLHL7, IGF2BP3, FOXJ2, XRCC2, RASD2, VRK2, PIK3CB, FBXW11,
ZNF512B, MMP27, HOXC6
